mitotic sister chromatid biorientation
Schizosaccharomyces pombe, Gene Ontology annotations

The mitotic cell cycle process in which sister chromatids establish stable, end-on attachments to the plus ends of microtubules emanating from opposite spindle poles, oriented such that separation can proceed. This is the final step in metaphase plate congression.

Identifier: GO:1990758
Parent terms: is a sister chromatid biorientation; is a attachment of mitotic spindle microtubules to kinetochore
Aspect: biological process
Evidence codes: EXP inferred from experiment; IBA biological aspect of ancestor; IEA electronic annotation; IGI genetic interaction; IMP mutant phenotype; ISS sequence or structural similarity; NAS non-traceable author statement

Genes annotated directly (26):
- dad1 (DASH complex subunit Dad1): involved in, NAS PMID:16079914; EXP PMID:22375062; IBA
- dad2 (DASH complex subunit Dad2): involved in, NAS PMID:16079914; EXP PMID:22375062
- spc7 (outer kinetochore KNL network protein, KNL-1 family member, blinkin, Spc7): involved in, IMP PMID:17442892; IBA
- bir1 (survivin Bir1): involved in, EXP (happens during mitotic metaphase) PMID:20739936; IMP PMID:20929775
- swi6 (heterochromatin (HP1) family chromodomain protein Swi6): involved in, IMP PMID:31000521
- dam1 (DASH complex subunit Dam1): involved in, NAS PMID:16079914; IMP PMID:18262494; EXP PMID:22375062; IBA
- klp6 (kinesin-8 family plus-end directed microtubule motor Klp6): involved in, IMP PMID:21664573
- ark1 (aurora kinase): involved in, IMP (happens during mitotic metaphase) PMID:20739936
- klp5 (kinesin-8 family plus-end directed microtubule motor Klp5): involved in, IMP PMID:12426374; IMP PMID:21664573
- klp9 (kinesin-6 family microtubule motor protein Klp9): involved in, IGI with mde4 PMID:22264609
- ask1 (DASH complex subunit Ask1): involved in, NAS PMID:16079914; EXP PMID:22375062; IBA
- hht3 (histone H3 h3.3): involved in, IMP PMID:20929775; IEA
- hrk1 (haspin-like kinase Hrk1): involved in, IMP PMID:20929775
- spc34 (DASH complex subunit Spc34): involved in, NAS PMID:16079914; EXP PMID:22375062
- sgo1 (shugoshin Sgo1): involved in, IMP (happens during mitotic metaphase) PMID:20739936
- bub3 (mitotic spindle checkpoint WD repeat protein Bub3): involved in, IMP PMID:19680287
- dad3 (DASH complex subunit Dad3): involved in, NAS PMID:16079914; EXP PMID:22375062; IBA
- dad5 (DASH complex subunit Dad5): involved in, NAS PMID:16079914; EXP PMID:22375062; IBA
- duo1 (DASH complex subunit Duo1): involved in, NAS PMID:16079914; EXP PMID:22375062; IBA
- bub1 (protein kinase Bub1): involved in, IMP PMID:19680287; IMP PMID:20929775
- hht2 (histone H3 h3.2): involved in, IMP PMID:20929775; IEA
- ndc80 (protein Ndc80): involved in, ISS
- hht1 (histone H3 h3.1): involved in, IMP PMID:20929775; IEA
- sgo2 (shugoshin Sgo2): involved in, IMP (happens during mitotic metaphase) PMID:20739936; IMP PMID:20929775
- dad4 (DASH complex subunit Dad4): involved in, NAS PMID:16079914; EXP PMID:22375062; IBA
- spc19 (DASH complex subunit Spc19): involved in, NAS PMID:16079914; EXP PMID:22375062; IBA

Complexes and other annotated entities (1):
- DASH complex: involved in, NAS PMID:16079914
